# brca1-a complex

Organism: Homo sapiens
Source: Harmonizome dataset GO Cellular Component Annotations 2015
Set type: cellular component

A protein complex that contains the BRCA1-BARD1 heterodimer, RAP80/UIMC1, BRCC3/BRCC36, BRE/BRCC45, FAM175A/CCDC98/Abraxas and MERIT40/NBA1, and specifically recognizes and binds K63-linked polyubiquitin chains present on histone H2A and H2AX at DNA damage sites. (Gene Ontology, GO_0070531)

Genes (7):
- ABRAXAS1 (abraxas 1, BRCA1 A complex subunit)
- BABAM1 (BRISC and BRCA1 A complex member 1)
- BABAM2 (BRISC and BRCA1 A complex member 2)
- BARD1 (BRCA1 associated RING domain 1)
- BRCA1 (BRCA1 DNA repair associated)
- BRCC3 (BRCA1/BRCA2-containing complex subunit 3)
- UIMC1 (ubiquitin interaction motif containing 1)

Link: http://amigo.geneontology.org/amigo/term/GO:0070531
